microRNA set: Slc22a12
Species: Mus musculus
Database: miEAA, miRTarBase mature

microRNAs (3):
- mmu-miR-1903
- mmu-miR-207
- mmu-miR-34a-5p
